Organism: Mus musculus
Source: miEAA, NPInter mature

microRNAs (1):
mmu-miR-369-3p

microRNA set: NONMMUG023270
